FGFR2 (fibroblast growth factor receptor 2)
Homo sapiens, KEA3, PhosD.All library

Content: substrates predicted by PhosD

Predicted substrates (561):
KCNIP3, REL, TARDBP, NEBL, MAPK8IP2, HNRNPA1, SYK, LATS2, ACTN2, TTN, CDON, TCF7L1, KHDRBS2, GATA2, ANKRD28, RFC5, PTPRJ, GRAP2, CASZ1, KDM1A, KANK1, ZMIZ1, MET, PIAS3, ZHX1,
N4BP2, NSD2, POLR2H, RUVBL2, VCP, PAPOLA, ARRB2, MAX, MAP3K11, DUSP15, ATF7IP, GAS7, CTNND1, HGS, HNF1A, LRRK1, HLA-DRA, CENPA, VAV3, EFS, BARD1, MST1R, PTPN11, EZH2, CSE1L,
TRPV1, MERTK, RUVBL1, MLLT10, MYLK, MYF6, PIK3CA, RGS7, ATF2, PXN, PKP2, BCL11A, CSF1R, IGSF8, ZNF827, TBP, NKX2-1, ANOS1, MYC, PKM, SORBS1, TERF2IP, HLA-DRB3, CNOT9, PCBP2,
SMG1, EIF5A, LCP2, NCK1, RFC4, XIAP, PTEN, TAF4, DVL2, PSG2, MAP3K1, EPHB4, HLA-DRB1, INPPL1, IFRD1, HTT, GHR, FHL1, PIK3CD, ITK, SOX2, ZEB2, RPL23A, TWIST1, TRIM63,
ACTN4, JAK2, HOXA1, HMBOX1, NOTCH4, MITF, TRIM28, GRAP, BCL3, EWSR1, BOC, SALL1, HMG20A, SHANK3, LIG3, NCKIPSD, SMAD7, ZNF521, CHEK2, STUB1, ZBTB33, BRCA1, ATR, NUCLEOLIN, DBNL,
RBM39, PAX7, RALY, GLIS2, RMND5B, CFTR, NKX3-2, ARHGAP26, FGD1, HNRNPA2B1, DLG5, SLA2, TCF4, PIK3R3, TTI1, ID4, FOXO3, ZNF397, LIG4, LATS1, RNF2, TGFB1I1, EPHB2, RELA, NTRK3,
APC2, TRIM39, SMAD4, XPO5, DLX1, FANCL, HOXC8, ASB2, YY1, SREBF1, SQSTM1, MTA1, PLCG1, MTOR, EP400, VAV2, MDM4, DOCK3, MYL6B, TP53BP2, CDKN2A, PTPRK, SMARCA5, PSMC5, EPOR,
CUL2, DVL3, SH3GLB1, EPS15, BAZ1B, BCL11B, TAF9, CUL1, ZNF446, PCBP1, TRRAP, FN1, H1-2, PIAS4, GRB2, CTTN, BLNK, PRICKLE3, TNRC6B, PDGFRA, ANKZF1, HSPBP1, SOS2, SORBS3, PTPN6,
EHMT2, EPHA1, BMI1, LYN, CRKL, AP3D1, RAPSN, ING3, HDLBP, ZFPM2, PDX1, EPAS1, TCF21, SP1, PIK3R1, TRIM8, TOX2, LMX1A, ABI1, LRIG1, DNMT1, BLK, LMO7, CBLL1, FGFR4,
FNBP1, PIK3R2, STAP1, HAND2, MYO1E, MICAL1, ABL2, NKX2-5, DOCK1, SPEN, NFASC, EPHA5, YES1, PACSIN2, ASAP3, TRIP6, U2AF2, FLNC, USP39, CIRBP, HIC1, FGR, CD19, MSC, DTX1,
EPHA2, RBM7, PAX8, APC, ELAVL1, SIX3, TNS3, TAL1, RPA3, TRAF2, EGR1, TRIM21, SNIP1, NONO, SMAD9, MYRF, XPO1, MECOM, ZNF787, ALYREF, SRC, CHD3, FHL2, TRIM33, TCF7L2,
KHDRBS3, SOX12, CTTNBP2, NFKBIE, NCOA1, SMARCAD1, PACSIN1, RPS3, SASH3, BHLHA15, RCOR1, NOTCH1, ABL1, NCOA3, CD2AP, AP2A1, SMAD3, CTNND2, CHD7, PTBP2, UHRF2, HLA-DRB4, PSG9, ARMC8, USP13,
DNMT3B, RUFY1, FLT1, FOXO1, JUP, RSPH14, FLNA, CENPS, KPNB1, TP53, EPHB1, ACTN1, ZFYVE9, RPA1, TCF7, MCRS1, TRAF4, TCF12, CAND1, SCX, FOXP1, SNRNP70, FER, FGFR3, RNF185,
HNRNPK, NOTCH3, FLT3, PTPRM, SHANK2, PSMC6, CENPT, PCBP3, RFX1, AXL, UBASH3B, CBLC, REPS1, CAPN1, OSTF1, FSD1, STAT5A, BMX, PTPRZ1, SHC1, CNTFR, TRIP10, AIRE, TCF3, ZNF8,
ITSN2, PTPRG, ARHGEF7, GRB7, CTCF, TRAF6, NF1, SHB, SOS1, RASA1, SF3A3, RBX1, RIN3, SATB1, PDGFRB, PABPC1, EPHB3, PROP1, SH3PXD2A, LCK, HLA-DRB5, PAIP1, FCGR1A, RUNX3, FERD3L,
CUL3, FLT4, FGFR1, EPHA3, PYGO1, FHL3, PACSIN3, BCAR1, FCGR2C, SCAND1, PTPRF, BIN1, H2AX, ARRB1, TYRO3, ITSN1, CUL4A, DAXX, JADE1, IRF3, SMAD1, CASS4, H3C13, DAAM1, MEX3B,
EPHA8, LYL1, TEK, NTRK2, FLNB, HNRNPM, NFKB2, FRK, SOX6, LRRK2, NCOR1, ASAP2, HCK, SPTAN1, NCOA2, TYK2, RELB, FOXO4, KLF5, SH3BP2, H3-3A, PTPRO, MYO7A, STAT3, STAP2,
IGF2BP1, NFIC, CBL, AP2B1, SH3GL2, IRF8, PECAM1, NTPCR, KMT2A, INPP5D, NEDD9, SH3KBP1, MRPL23, H3C1, FYN, SPTA1, MATR3, PTK7, BRSK1, TJP1, STAT1, PTK6, HAND1, KDR, FYB1,
SAFB, USF1, RPS11, MNAT1, NTRK1, SSBP1, PTPRU, KANK4, ZAP70, RBM8A, DLG1, NCBP1, LASP1, SH3GL3, TNS4, VCAM1, HSF1, USP9X, CBLB, VAV1, ZNF423, SOX17, MYOG, MYOD1, PIK3CB,
HNRNPR, RUNX1, RPH3AL, IRF7, KHDRBS1, RBFOX2, RNF11, SLA, SH2B2, SYNCRIP, IL7R, FCGR2B, KMT2B, POT1, ZNF384, RNF14, KIT, DAPK1, SOCS1, MTA2, SOX5, CSK, ASAP1, IGF1R, FGFR2,
TNK2, HIF1A, SUZ12, RPA2, RNGTT, NFKB1, PIK3C2B, HOXA9, IRF1, SNX18, ATOH8, ROS1, DVL1, PTPRB, RAG1, MARK2, SMAD6, HDAC6, TFE3, ARHGAP32, FLG2, HNRNPD, STAT5B, COPS3, EIF4G3,
GATA4, UBASH3A, LEF1, AHR, TES, FOXG1, PSMD11, CUL5, H2AZ1, NUFIP1, TTI2, FOXH1, SH3GL1, KMT2D, RBMX, SMAD2, PAX6, NCK2, BTK, SREBF2, DMAP1, PML, ELK3, CRK, ZDHHC17,
SUPT3H, G3BP2, CHD4, CD33, LMO4, FUS, JAK3, CTNNB1, SMAD5, TERF1, SORBS2
